# BUDIPINE

Organism: Homo sapiens
Source: Probes & Drugs

Targets (12):
- CHRM1 (cholinergic receptor muscarinic 1): cellular pActivity 6.24
- CHRM2 (cholinergic receptor muscarinic 2): biochemical pActivity 6.52
- GRIN1 (glutamate ionotropic receptor NMDA type subunit 1): biochemical pActivity 4.93
- GRIN2A (glutamate ionotropic receptor NMDA type subunit 2A): biochemical pActivity 4.93
- GRIN2B (glutamate ionotropic receptor NMDA type subunit 2B): biochemical pActivity 4.93
- GRIN2C (glutamate ionotropic receptor NMDA type subunit 2C): biochemical pActivity 4.93
- GRIN2D (glutamate ionotropic receptor NMDA type subunit 2D): biochemical pActivity 4.93
- GRIN3A (glutamate ionotropic receptor NMDA type subunit 3A): biochemical pActivity 4.93
- GRIN3B (glutamate ionotropic receptor NMDA type subunit 3B): biochemical pActivity 4.93
- KCNH2 (potassium voltage-gated channel subfamily H member 2): biochemical pActivity 5.63
- MAOB (monoamine oxidase B): modulator
- OPRM1 (opioid receptor mu 1): biochemical pActivity 4.9
